Organism: Xenopus laevis
Source: Gene Ontology annotations
Aspect: molecular function
Evidence codes: IEA electronic annotation; ISS sequence or structural similarity

Genes annotated directly (1):
- mapda.L: enables, ISS (has input N(6)-methyl-AMP(2-); has output IMP(2-); part of toxic metabolite repair); ISS (has input CHEBI:235457; has output IMP(2-); part of toxic metabolite repair); ISS (has input N(6)-(dimethylallyl)adenosine 5'-phosphate(2-); has output IMP(2-); part of toxic metabolite repair); IEA

GO term: N6-methyl-AMP deaminase activity
Catalysis of the reaction: H+ + H2O + N6-methyl-AMP = IMP + methylamine. Can also use N6-methyl-dAMP as a substrate.
Identifier: GO:0062154
Synonyms: MAPDA; N6-mAMP deaminase activity; N6-methyl-AMP/dAMP aminohydrolase
Parent terms: is a deaminase activity
